Relations of Homo sapiens FOXO4 in curated interaction databases, through Pathway Commons

FOXO4 interacts with AKT1 (BIND/BioGRID/HPRD) [PMID 11313479, 15688030, 16272144]; AKT2 (HPRD) [PMID 11313479]; ATXN3 (BioGRID) [PMID 21536589]; CCND1 (BIND) [PMID 15688030]; CDKN1A (BIND) [PMID 15084259]; COP1 (BioGRID) [PMID 33101846]; COPS6 (BioGRID) [PMID 33101846]; CREBBP (BioGRID/HPRD) [PMID 10973497, 15126506, 20874444]; CTNNB1 (BIND/BioGRID/HPRD) [PMID 15905404, 20874444]; ESR1 (BioGRID/HPRD) [PMID 11435445]; FBXO7 (BioGRID) [PMID 34800438]; FEN1 (IntAct/BioGRID) [PMID 25609649]; FOXG1 (BIND/HPRD) [PMID 15084259]; FOXO1 (IntAct/BioGRID) [PMID 25609649]; FOXO6 (IntAct/BioGRID) [PMID 25609649]; H1-2 (IntAct/BioGRID) [PMID 30021884]; IGFBP1 (BIND) [PMID 16054032]; MDM2 (BioGRID) [PMID 18665269, 20874444, 21525355]; MED1 (BIND) [PMID 16054032]; NLK (BioGRID) [PMID 20874444]; OGT (IntAct/BioGRID) [PMID 19932102]; PIN1 (BioGRID) [PMID 18794148]; REL (IntAct/BioGRID) [PMID 25416956]; S100B (BioGRID) [PMID 33961781]; SFN (IntAct/BioGRID) [PMID 25416956, 36931259].
FOXO4 interacts with SIRT1 (IntAct/BioGRID) [PMID 15126506]; SMAD3 (BIND/IntAct/BioGRID/HPRD) [PMID 15084259]; SMAD4 (BIND/IntAct/BioGRID/HPRD) [PMID 15084259]; TP53 (BioGRID) [PMID 34954873]; USP7 (BioGRID) [PMID 16964248, 20874444]; VDR (BioGRID) [PMID 20733005]; XPO1 (BioGRID/HPRD) [PMID 11313479]; YWHAB (IntAct/BioGRID) [PMID 28514442, 33961781]; YWHAE (IntAct) [PMID 36931259]; YWHAG (IntAct/BioGRID) [PMID 28514442, 33961781, 36931259]; YWHAH (IntAct/BioGRID) [PMID 28514442, 33961781, 36931259]; YWHAZ (IntAct/HPRD) [PMID 14690436, 16114898].
FOXO4 is in a complex with APP (CORUM) [PMID 24832605]; SMAD3 (CORUM) [PMID 15084259]; SMAD4 (CORUM) [PMID 15084259].